Disease: parasitic helminthiasis infectious disease
Species: Homo sapiens
Database: Alliance of Genome Resources disease annotations
Description: A parasitic infectious disease that occurs when part of the body is infested with parasitic worms such as cestodes, nematodes and trematodes.
Identifier: DOID:883
Synonyms: helminthiases; helminthiasis; helminth infection; helminthosis; nematomorpha infection; nematomorpha infections
Parent terms: is a parasitic infectious disease
Child terms with annotated genes: hymenolepiasis (2); trichostrongyloidiasis (1); clonorchiasis (3); echinococcosis (8); Nematode Infections (6); Trematode Infections (20); Animal Helminthiasis (1); Cestode Infections (8)
Evidence codes: IEA electronic annotation

Associated genes (7):
- CYP1A1 (cytochrome P450 family 1 subfamily A member 1): marker via orthology, IEA based on Cyp1a1 (Rno)
- IL4 (interleukin 4): marker via orthology, IEA based on Il4 (Rno)
- MUC17 (mucin 17, cell surface associated): marker via orthology, IEA based on Muc17 (Rno)
- MUC2 (mucin 2, oligomeric mucus/gel-forming): marker via orthology, IEA based on Muc2 (Rno)
- MUC4 (mucin 4, cell surface associated): marker via orthology, IEA based on Muc4 (Rno)
- MUC5AC (mucin 5AC, oligomeric mucus/gel-forming): marker via orthology, IEA based on Muc5ac (Rno)
- TNFRSF1A (TNF receptor superfamily member 1A): marker via orthology, IEA based on Tnfrsf1a (Rno)

Further genes annotated to more specific terms (31):
KRT18, SLC17A8, GLUD1, MIR192, CD86, IL13, CTSB, STAT6, GLUD2, FOXP1, CTLA4, HLA-DQA1, BUD31, CD1D, MIR223, ACTR3, IGF2, ABO, IL5, SERPINF1, HLA-DRB1, FAS, IHH, TLR4, PDCD1,
HLA-DQB1, HLA-DPA1, FASLG, IL33, TLR2, TIMD4
